Organism: Saccharomyces cerevisiae S288C
Source: Saccharomyces Genome Database phenotype annotations

Genes whose perturbation gives this phenotype (1):
- SHR3 (Shr3p): unspecified, classical genetics PMID:5541525

Phenotype: resistance to chemicals: increased (2-aminohexanoic acid)
Parent terms: is a resistance to chemicals: increased
